pontocerebellar hypoplasia type 1E
Mus musculus, Alliance of Genome Resources disease annotations

A pontocerebellar hypoplasia type 1 characterized by onset shortly after birth of severe hypotonia and respiratory insufficiency with most patients dying within weeks of birth that has material basis in homozygous or compound heterozygous mutation in the SLC25A46 gene on chromosome 5q22.1.

Identifier: DOID:0112330
Synonyms: PCH1E
Parent terms: is a autosomal recessive disease; is a pontocerebellar hypoplasia type 1
Evidence codes: IEA electronic annotation

Associated genes (1):
- Slc25a46 (solute carrier family 25, member 46): implicated via orthology, IEA based on SLC25A46 (Hsa)
